LINC01745
Homo sapiens, Enrichr library lncHUB lncRNA Co-Expression

Set type: genes whose expression correlates most with the named gene across public RNA-seq samples
Resource: https://amp.pharm.mssm.edu/lnchub/

Genes (100):
- OR52B6 (olfactory receptor family 52 subfamily B member 6)
- TRIM11 (tripartite motif containing 11)
- PBOV1 (prostate and breast cancer overexpressed 1)
- OR51F2 (olfactory receptor family 51 subfamily F member 2)
- OR5B17 (olfactory receptor family 5 subfamily B member 17)
- BPIFA3 (BPI fold containing family A member 3)
- CDR1 (cerebellar degeneration related 1)
- PRM1 (protamine 1)
- OR11H12 (olfactory receptor family 11 subfamily H member 12)
- OR52H1 (olfactory receptor family 52 subfamily H member 1)
- H2AC18 (H2A clustered histone 18)
- SMIM23 (small integral membrane protein 23)
- ABCB11 (ATP binding cassette subfamily B member 11)
- TEX51 (testis expressed 51)
- OR2B6 (olfactory receptor family 2 subfamily B member 6)
- OR10Z1 (olfactory receptor family 10 subfamily Z member 1)
- HORMAD2 (HORMA domain containing 2)
- OR5P2 (olfactory receptor family 5 subfamily P member 2)
- CCDC70 (coiled-coil domain containing 70)
- OR2A2 (olfactory receptor family 2 subfamily A member 2)
- ZNF589 (zinc finger protein 589)
- ELK4 (ETS transcription factor ELK4)
- KIF2B (kinesin family member 2B)
- IQCF3 (IQ motif containing F3)
- MAP2K6 (mitogen-activated protein kinase kinase 6)
- ACTRT2 (actin related protein T2)
- UBQLN3 (ubiquilin 3)
- TSACC (TSSK6 activating cochaperone)
- ACTL7B (actin like 7B)
- OR14A2 (olfactory receptor family 14 subfamily A member 2)
- NFILZ (NFIL3 like basic leucine zipper)
- DKK4 (dickkopf Wnt signaling pathway inhibitor 4)
- SDF2L1 (stromal cell derived factor 2 like 1)
- GK2 (glycerol kinase 2)
- C16orf78 (chromosome 16 open reading frame 78)
- HJV (hemojuvelin BMP co-receptor)
- H2BC12L (H2B clustered histone 12 like)
- SIPA1L2 (signal induced proliferation associated 1 like 2)
- RIMKLB (ribosomal modification protein rimK like family member B)
- OCLM
- OR8H1 (olfactory receptor family 8 subfamily H member 1)
- ACTL7A (actin like 7A)
- OR1L4 (olfactory receptor family 1 subfamily L member 4)
- CIMIP4 (ciliary microtubule inner protein 4)
- PDHA2 (pyruvate dehydrogenase E1 subunit alpha 2)
- CETN1 (centrin 1)
- YJEFN3 (YjeF N-terminal domain containing 3)
- BOD1L2 (biorientation of chromosomes in cell division 1 like 2)
- ADAM30 (ADAM metallopeptidase domain 30)
- ZNF165 (zinc finger protein 165)
- TEX44 (testis expressed 44)
- MYL12B (myosin light chain 12B)
- TAS2R39 (taste 2 receptor member 39)
- APOC4 (apolipoprotein C4)
- OR11H1 (olfactory receptor family 11 subfamily H member 1)
- MGAT4D (MGAT4 family member D)
- OR11H2 (olfactory receptor family 11 subfamily H member 2)
- OR2B2 (olfactory receptor family 2 subfamily B member 2)
- HMGB4 (high mobility group box 4)
- PRR30 (proline rich 30)
- NDUFV2 (NADH:ubiquinone oxidoreductase core subunit V2)
- H4C9 (H4 clustered histone 9)
- TEN1-CDK3 (TEN1-CDK3 readthrough (NMD candidate))
- ACTL9 (actin like 9)
- MAEL (maelstrom spermatogenic transposon silencer)
- OR51D1 (olfactory receptor family 51 subfamily D member 1)
- CAPZA3 (capping actin protein of muscle Z-line subunit alpha 3)
- OR5P3 (olfactory receptor family 5 subfamily P member 3)
- PRSS48 (serine protease 48)
- EFCAB12 (EF-hand calcium binding domain 12)
- ISG15 (ISG15 ubiquitin like modifier)
- PRM2 (protamine 2)
- SCP2D1 (SCP2 sterol binding domain containing 1)
- OR51M1 (olfactory receptor family 51 subfamily M member 1)
- OR1Q1 (olfactory receptor family 1 subfamily Q member 1)
- IRGC (immunity related GTPase cinema)
- POTEG (POTE ankyrin domain family member G)
- H1-2 (H1.2 linker histone, cluster member)
- OR51T1 (olfactory receptor family 51 subfamily T member 1)
- C10orf62 (chromosome 10 open reading frame 62)
- GPR3 (G protein-coupled receptor 3)
- PPP3R2 (protein phosphatase 3 regulatory subunit B, beta)
- PGK2 (phosphoglycerate kinase 2)
- F13B (coagulation factor XIII B chain)
- CDK3 (cyclin dependent kinase 3)
- NR1I3 (nuclear receptor subfamily 1 group I member 3)
- P3R3URF (PIK3R3 upstream open reading frame)
- CCR3 (C-C motif chemokine receptor 3)
- NUDT17 (nudix hydrolase 17)
- POTEM (POTE ankyrin domain family member M)
- H2AC19 (H2A clustered histone 19)
- H2BC12 (H2B clustered histone 12)
- HSD11B1 (hydroxysteroid 11-beta dehydrogenase 1)
- POTEH (POTE ankyrin domain family member H)
- H1-7 (H1.7 linker histone)
- ECHDC2 (enoyl-CoA hydratase domain containing 2)
- GARIN3 (golgi associated RAB2 interactor family member 3)
- ZNRF4 (zinc and ring finger 4)
- OR52I2 (olfactory receptor family 52 subfamily I member 2)
- TPD52L3 (TPD52 like 3)
